Phenyltoloxamine H1-Antihistamine Action
Homo sapiens, PathWhiz, Enrichment Map gene sets

Identifier: PW059850

Genes (8):
GNAQ, GNB1, GNG2, HRH1, ITPR1, NFKB1, PLCB1, PRKCB
